# dilated cardiomyopathy 2A

Organism: Caenorhabditis elegans
Source: Alliance of Genome Resources disease annotations
Evidence codes: IEA electronic annotation

A dilated cardiomyopathy that has material basis in mutation in the TNNI3 gene on chromosome 19q13.

Associated genes (4):
- tni-4 (Troponin I 4): implicated via orthology, IEA based on TNNI3 (Hsa)
- tni-1 (Troponin I 1): implicated via orthology, IEA based on TNNI3 (Hsa)
- unc-27 (Troponin I 2): implicated via orthology, IEA based on TNNI3 (Hsa)
- tni-3 (Troponin I 3): implicated via orthology, IEA based on TNNI3 (Hsa)

Identifier: DOID:0110460
Synonyms: CARDIOMYOPATHY, CONGESTIVE, AUTOSOMAL RECESSIVE; CMD2A
Parent terms: is a autosomal recessive disease; is a dilated cardiomyopathy
